BDNF Upregulation Triggered by Seizures
Homo sapiens, Enrichr library Elsevier Pathway Collection

Set type: genes taking part in a curated pathway
Resource: http://www.transgene.ru/disease-pathways/

Genes (23):
- MAP2K1 (mitogen-activated protein kinase kinase 1)
- JAK2 (Janus kinase 2)
- JAK1 (Janus kinase 1)
- EGR3 (early growth response 3)
- GABRA1 (gamma-aminobutyric acid type A receptor subunit alpha1)
- STAT3 (signal transducer and activator of transcription 3)
- GABRA4 (gamma-aminobutyric acid type A receptor subunit alpha4)
- RASGRF1 (Ras protein specific guanine nucleotide releasing factor 1)
- MAPK3 (mitogen-activated protein kinase 3)
- MAPK1 (mitogen-activated protein kinase 1)
- MAP2K2 (mitogen-activated protein kinase kinase 2)
- CREB1 (cAMP responsive element binding protein 1)
- PDPK1 (3-phosphoinositide dependent protein kinase 1)
- SRC (SRC proto-oncogene, non-receptor tyrosine kinase)
- ITPR1 (inositol 1,4,5-trisphosphate receptor type 1)
- BDNF (brain derived neurotrophic factor)
- IRS2 (insulin receptor substrate 2)
- NTRK2 (neurotrophic receptor tyrosine kinase 2)
- RAF1 (Raf-1 proto-oncogene, serine/threonine kinase)
- RASGRP1 (RAS guanyl releasing protein 1)
- CREM (cAMP responsive element modulator)
- PLCG1 (phospholipase C gamma 1)
- IRS1 (insulin receptor substrate 1)
